PMC10036342-Table 1.docx-0-BRAF BRAF
Homo sapiens, Enrichr library Rummagene kinases

Study: PMC10036342
Set type: gene sets mined from supplementary tables of open-access papers
Resource: https://rummagene.com/

Genes (12):
CDKN2A CXCR4 EML4 FBXW7 IKZF3 KMT2D MDM2 NRAS PSMG2 ROBO2 TET2 XBP1
